Organism: Escherichia coli K-12
Source: Gene Ontology annotations
Aspect: molecular function
Evidence codes: IDA direct assay

Genes annotated directly (1):
- dosP (oxygen-sensing c-di-GMP phosphodiesterase DosP): enables, IDA PMID:19764732

Complexes and other annotated entities (1):
- dosPC diguanylate cyclase/c-di-GMP phosphodiesterase complex: enables, IDA PMID:19764732

GO term: oxygen sensor activity
Binding to and responding, e.g. by conformational change, to changes in the cellular level of oxygen (O2).
Identifier: GO:0019826
Parent terms: is a molecular sensor activity
